Organism: Rattus norvegicus
Source: Gene Ontology annotations
Aspect: cellular component
Evidence codes: IDA direct assay; ISO sequence orthology; ISS sequence or structural similarity

Genes annotated directly (8):
- Stx4 (syntaxin 4): located in, IDA PMID:7690687
- Fkbp1a (FKBP prolyl isomerase 1A): located in, ISS
- Rasal3 (RAS protein activator like 3): located in, ISO
- Stx1a (syntaxin 1A): located in, IDA PMID:7690687
- Vamp4 (vesicle-associated membrane protein 4): is active in, ISO
- Snap23 (synaptosome associated protein 23): is active in, ISO
- Stx1b (syntaxin 1B): located in, IDA PMID:7690687
- Plcb3 (phospholipase C beta 3): located in, ISO

Further genes annotated to more specific terms (266):
Gna15 Akap5 Epm2a Alg5 Rgs19 Cnp Myo1f Cdk16 Gm2a Cerk Ntsr1 Rgs17 Ldlrap1 Epm2aip1 Arf1 Jak1 Ptprc Gna14 Traf2 Prmt8 Lrrk2 Ryr2 Kat2a Rgs8 Syap1
Hmgcr Gnat2 Iqce LOC102550734 Racgap1 Birc2 Gna13 Rasa3 Gnas Sppl2b Cers4 Gnao1 Rpl27 Alg2 Rpl11 Gpr88 Borcs5 Rps16 G6pd Ap4b1 Samd10 Jak3 Gngt2 Rab5al1 Ptpn3
Lyn Tirap Rpl31 Dlg1 Rpsa Rpl31l9 Snx5 Myh10 Rps28 Sppl2c Gng14 Baiap2 Dtna Fes Rpl31l12 Acp1 Sppl3 Micall1 Rgs18 Syt6 Dnaja3 Qtrt2 Sptssa Gdf1 Sptlc1
Efcab7 Gem Iqgap1 Slc4a1 C2cd2l Cnr2 Chmp7 Plcd1 Ptpn7 Gng10 Rpl23 Atp2c2 Sppl2a Sqle Kit Mapt Nlrp10 Traf6 Rpl6 Jup Fermt2 Otulinl Myh9 Pten Ppp3ca
Hk1 Pkp4 Gck Rgs21 Cd2 Pgm5 Gnrh1 Chuk Snx18 Gna12 Farp1 Palm Grk2 Rps18 Osbpl2 Gnaz Gnaq Chmp4c Atp2b1 Rgs13 Ryr3 ENSRNOG00000066938 Hkdc1 Plcd4 Cisd1
Ptp4a1 Rnf31 Epn3 Gng2 Lss Myd88 Rgs1 Rps23 Mcf2l Rhoa Rps29 Spta1 Rgs4 Ptpn22 Cdh1 Rab5a LOC120093557 Cabp1 Fdft1 Gng11 Vapa Pitpnm2 Cgas Rps18l1 Ank1
Traf5 Ryr1 Gnai2 Msn Pi4kb Rpl35 Gng13 Ptpn1 Gng7 Rpl31l7 Ajap1 Tgm3 Rab21 Ptpn4 Rps3 Rpl31l15 Rps20 Cers5 Gnb5 Gng4 Hk3 Gfap Ank2 Esyt3 Becn1
Map2k2 S100a6 Gnal Rpl32 Hm13 Stac2 Mgat2 Kcnab1 Atp2a2 Cfb Dst Myzap Rpl31l2 Rgs16 Plekha4 Rps17 Hid1 Litaf C3 Fer Cers1 Uba52 LOC100910017 Rgs2 Cfp
Chp2 Hck Gnb3 Cyth1 Plcd3 Cdip1 Degs1 Gphn Alg14 Shroom4 Gnat1 Traf3 Kras Epb41 Htra2 Jak2 Esyt2 Stac Gnb1 Chmp4b C2 Diablol1 Gng5 Hk2 Kcnab2
Gng3 Aspscr1 Rasgrp4 Gnb4 Socs3 Cyld Gnai3 Alg13 Mien1 Drd4 Rpl10 Th Sptlc2 Ppp1r9b Stac3 Dsg1 Gnat3 Fgfr3 Loricrin Kcnip1 Rps26 Itpr3 Gngt1 Gnb2 Cers2
Gng12 Gna11 Chmp4bl1 Gng8 Ncf1 Rps15 Alox15 Kdsr Gnai1 Diablo Nphs2 Npc1 Rgs5 Qtrt1 Rpl29 Ikbkb

GO term: cytoplasmic side of membrane
The leaflet of a membrane that faces the cytoplasm, including any protein embedded in, attached to, or peripherally associated with it.
Identifier: GO:0098562
Parent terms: is a side of membrane
Child terms with annotated genes: cytoplasmic side of plasma membrane (178); cytoplasmic side of endosome membrane (7); cytoplasmic side of mitochondrial outer membrane (11); cytoplasmic side of transport vesicle membrane (1); cytoplasmic side of Golgi membrane (5); cytoplasmic side of endoplasmic reticulum membrane (61); cytoplasmic side of lysosomal membrane (5); cytoplasmic side of trans-Golgi network membrane (3)
